Organism: Xenopus tropicalis
Source: Alliance of Genome Resources disease annotations
Evidence codes: IEA electronic annotation

Associated genes (1):
- cdan1 (codanin 1): implicated via orthology, IEA based on cdan1 (Dre)

Further genes annotated to more specific terms (1):
- cdin1 (CDAN1 interacting nuclease 1)

Disease: congenital dyserythropoietic anemia type I
A congenital dyserythropoietic anemia characterized by autosomal recessive inheritance of macrocytic anemia, ineffective erythropoiesis, and secondary hemochromatosis.
Identifier: DOID:0111396
Synonyms: CDA1; CDA I; CDA type 1; CDA type I; Congenital dyserythropoietic anaemia type 1; congenital dyserythropoietic anaemia type I
Parent terms: is a congenital dyserythropoietic anemia
Child terms with annotated genes: congenital dyserythropoietic anemia type Ib (1); congenital dyserythropoietic anemia type Ia (1)
